Organism: Homo sapiens
Source: DSigDB
Evidence: text mining of abstracts

Genes named with it (12):
- BCL2 (BCL2 apoptosis regulator): PMID 20224269, 20714724, 20714724, 20499237, 23114648
- IFNB1 (interferon beta 1): PMID 21751747, 20567960, 21437661, 21710707, 20874249, 21179618
- KIT (KIT proto-oncogene, receptor tyrosine kinase): PMID 24702655, 21739912, 21362052, 20075725, 22410759, 20553795
- CASP3 (caspase 3): PMID 23344798, 22821377, 23607690, 21679466, 20714724, 20499237
- IL2RA (interleukin 2 receptor subunit alpha): PMID 21326814, 22410759, 21599609, 21442641, 23720340
- CD22 (CD22 molecule): PMID 21599609, 24652320, 22839105, 24717996, 22084681
- TP53 (tumor protein p53): PMID 24043441, 23607690, 24296317, 21168391, 21463108
- COG3 (component of oligomeric golgi complex 3): PMID 24277451, 24011030, 22212971, 23971860, 24531447, 24652320
- TPSD1 (tryptase delta 1): PMID 24702655, 21362052, 22410759, 20678151, 20553795, 21442641
- DCK (deoxycytidine kinase): PMID 21127859, 21242742, 21082931, 22913238, 22490700, 22957815
- MTR (5-methyltetrahydrofolate-homocysteine methyltransferase): PMID 21733757, 20429402, 21397565, 23835090, 23256518, 20549393
- CYREN (cell cycle regulator of NHEJ): PMID 21397565, 24502830, 23650463, 20038762, 20038763, 23256832

Compound: Cladribine
